# vistusertib

Organism: Homo sapiens
Source: Probes & Drugs

Targets (12):
- KCNH2 (potassium voltage-gated channel subfamily H member 2): biochemical pActivity 4.32
- MAPKAP1 (MAPK associated protein 1): inhibitor
- MLST8 (MTOR associated protein MLST8): cellular pActivity 6.7
- MTOR (mechanistic target of rapamycin kinase): cellular pActivity 6.7
- PFKP (phosphofructokinase, platelet): biochemical pActivity 6.01
- PIK3C3 (phosphatidylinositol 3-kinase catalytic subunit type 3): biochemical pActivity 4.64
- PIK3CA (phosphatidylinositol-4,5-bisphosphate 3-kinase catalytic subunit alpha): biochemical pActivity 5.42
- PIK3CB (phosphatidylinositol-4,5-bisphosphate 3-kinase catalytic subunit beta): biochemical pActivity 5.48
- PIK3CD (phosphatidylinositol-4,5-bisphosphate 3-kinase catalytic subunit delta): biochemical pActivity 5.82
- PIK3CG (phosphatidylinositol-4,5-bisphosphate 3-kinase catalytic subunit gamma): biochemical pActivity 5.08
- PIK3R1 (phosphoinositide-3-kinase regulatory subunit 1): biochemical pActivity 5.42
- RPTOR (regulatory associated protein of MTOR complex 1): cellular pActivity 6.7
